microRNA set: Acsl4
Species: Mus musculus
Database: miEAA, miRTarBase mature

microRNAs (3):
- mmu-miR-181a-5p
- mmu-miR-224-5p
- mmu-miR-24-3p
